GO term: tRNA pseudouridine synthesis
Species: Dictyostelium discoideum
Database: Gene Ontology annotations
Description: The intramolecular conversion of uridine to pseudouridine in a tRNA molecule.
Identifier: GO:0031119
Parent terms: is a pseudouridine synthesis; is a tRNA modification
Aspect: biological process
Evidence codes: IBA biological aspect of ancestor; IEA electronic annotation

Genes annotated directly (6):
- DDB_G0267794 (hypothetical protein): involved in, IBA; IEA
- DDB_G0281619 (tRNA pseudouridine synthase): involved in, IEA; IBA
- DDB_G0283061 (hypothetical protein): involved in, IBA
- DDB_G0286567 (hypothetical protein): involved in, IEA; IBA
- pus1 (tRNA pseudouridylate synthase): involved in, IEA; IBA
- pus3 (tRNA pseudouridylate synthase): involved in, IBA
